PMC8052185-mmc3.xlsx-UP Genes-Gene Id
Homo sapiens, Enrichr library Rummagene signatures

Study: PMC8052185
Set type: gene sets mined from supplementary tables of open-access papers
Resource: https://rummagene.com/

Labelled up (132):
- ASNS (asparagine synthetase (glutamine-hydrolyzing))
- WNT9A (Wnt family member 9A)
- NR1D1 (nuclear receptor subfamily 1 group D member 1)
- OSR2 (odd-skipped related transciption factor 2)
- DDIT4 (DNA damage inducible transcript 4)
- HAS3 (hyaluronan synthase 3)
- ZBTB21 (zinc finger and BTB domain containing 21)
- PLK3 (polo like kinase 3)
- ETS2 (ETS proto-oncogene 2, transcription factor)
- PCDH1 (protocadherin 1)
- PELI1 (pellino E3 ubiquitin protein ligase 1)
- SERTAD1 (SERTA domain containing 1)
- TSC22D3 (TSC22 domain family member 3)
- RHPN2 (rhophilin Rho GTPase binding protein 2)
- DACT1 (dishevelled binding antagonist of beta catenin 1)
- ZNF324 (zinc finger protein 324)
- ZBTB20 (zinc finger and BTB domain containing 20)
- KLF6 (KLF transcription factor 6)
- HBEGF (heparin binding EGF like growth factor)
- GDNF (glial cell derived neurotrophic factor)
- CDKN1A (cyclin dependent kinase inhibitor 1A)
- ANGPTL4 (angiopoietin like 4)
- IL12A (interleukin 12A)
- BIRC3 (baculoviral IAP repeat containing 3)
- NFIL3 (nuclear factor, interleukin 3 regulated)
- SESN2 (sestrin 2)
- SMAD7 (SMAD family member 7)
- CSRNP1 (cysteine and serine rich nuclear protein 1)
- SH3BGRL2 (SH3 domain binding glutamate rich protein like 2)
- PER1 (period circadian regulator 1)
- BCL3 (BCL3 transcription coactivator)
- SERPINE1 (serpin family E member 1)
- GFOD1 (Gfo/Idh/MocA-like oxidoreductase domain containing 1)
- FOS (Fos proto-oncogene, AP-1 transcription factor subunit)
- MKRN3 (makorin ring finger protein 3)
- KLF10 (KLF transcription factor 10)
- TIPARP (TCDD inducible poly(ADP-ribose) polymerase)
- ING3 (inhibitor of growth family member 3)
- SPSB1 (splA/ryanodine receptor domain and SOCS box containing 1)
- RRAD (RRAD, Ras related glycolysis inhibitor and calcium channel regulator)
- PMAIP1 (phorbol-12-myristate-13-acetate-induced protein 1)
- MXD1 (MAX dimerization protein 1)
- NEDD9 (neural precursor cell expressed, developmentally down-regulated 9)
- MAGI2 (membrane associated guanylate kinase, WW and PDZ domain containing 2)
- EID2B (EP300 interacting inhibitor of differentiation 2B)
- JUN (Jun proto-oncogene, AP-1 transcription factor subunit)
- TTC32 (tetratricopeptide repeat domain 32)
- SNAI1 (snail family transcriptional repressor 1)
- TUBE1 (tubulin epsilon 1)
- FOXC1 (forkhead box C1)
- JUNB (JunB proto-oncogene, AP-1 transcription factor subunit)
- SLC3A2 (solute carrier family 3 member 2)
- NOCT (nocturnin)
- ZFP36L1 (ZFP36 like 1 zinc finger CCCH-type)
- RGS2 (regulator of G protein signaling 2)
- PCK2 (phosphoenolpyruvate carboxykinase 2, mitochondrial)
- SLC30A1 (solute carrier family 30 member 1)
- ZNF773 (zinc finger protein 773)
- KCNG1 (potassium voltage-gated channel modifier subfamily G member 1)
- FOSB (FosB proto-oncogene, AP-1 transcription factor subunit)
- IER3 (immediate early response 3)
- CEBPB (CCAAT enhancer binding protein beta)
- DDIT3 (DNA damage inducible transcript 3)
- DDTL (D-dopachrome tautomerase like)
- PTGS2 (prostaglandin-endoperoxide synthase 2)
- DUSP8 (dual specificity phosphatase 8)
- KLF4 (KLF transcription factor 4)
- EGR1 (early growth response 1)
- ERN1 (endoplasmic reticulum to nucleus signaling 1)
- GADD45A (growth arrest and DNA damage inducible alpha)
- ATF3 (activating transcription factor 3)
- TENT5C (terminal nucleotidyltransferase 5C)
- NFKBIA (NFKB inhibitor alpha)
- MEX3B (mex-3 RNA binding family member B)
- H2AC8 (H2A clustered histone 8)
- TSSK6 (testis specific serine kinase 6)
- CHAC1 (ChaC glutathione specific gamma-glutamylcyclotransferase 1)
- ITPRIP (inositol 1,4,5-trisphosphate receptor interacting protein)
- DUSP1 (dual specificity phosphatase 1)
- BBC3 (BCL2 binding component 3)
- FN1 (fibronectin 1)
- KLF2 (KLF transcription factor 2)
- ARID5A (AT-rich interaction domain 5A)
- PLEKHM3 (pleckstrin homology domain containing M3)
- ID2 (inhibitor of DNA binding 2)
- DUSP10 (dual specificity phosphatase 10)
- NFATC2 (nuclear factor of activated T cells 2)
- RASD2 (RASD family member 2)
- PIM1 (Pim-1 proto-oncogene, serine/threonine kinase)
- LFNG (LFNG O-fucosylpeptide 3-beta-N-acetylglucosaminyltransferase)
- PDGFA (platelet derived growth factor subunit A)
- PPP1R15A (protein phosphatase 1 regulatory subunit 15A)
- EDN1 (endothelin 1)
- H2AC4 (H2A clustered histone 4)
- VMP1 (vacuole membrane protein 1)
- RELT (RELT TNF receptor)
- EGR2 (early growth response 2)
- EGR3 (early growth response 3)
- ZMYM5 (zinc finger MYM-type containing 5)
- FOXS1 (forkhead box S1)
- SLC25A25 (solute carrier family 25 member 25)
- VAMP1 (vesicle associated membrane protein 1)
- CYP1B1 (cytochrome P450 family 1 subfamily B member 1)
- JDP2 (Jun dimerization protein 2)
- MSC (musculin)
- BHLHE40 (basic helix-loop-helix family member e40)
- RELB (RELB proto-oncogene, NF-kB subunit)
- SLC7A5 (solute carrier family 7 member 5)
- SGK1 (serum/glucocorticoid regulated kinase 1)
- CEBPG (CCAAT enhancer binding protein gamma)
- ZNF324B (zinc finger protein 324B)
- IL11 (interleukin 11)
- TGDS (TDP-glucose 4,6-dehydratase)
- IFRD1 (interferon related developmental regulator 1)
- RHPN2P1 (rhophilin Rho GTPase binding protein 2 pseudogene 1)
- IQCN (IQ motif containing N)
- GADD45B (growth arrest and DNA damage inducible beta)
- TNFAIP3 (TNF alpha induced protein 3)
- ZNF697 (zinc finger protein 697)
- NR4A2 (nuclear receptor subfamily 4 group A member 2)
- BTG2 (BTG anti-proliferation factor 2)
- ZNF419 (zinc finger protein 419)
- CEP72 (centrosomal protein 72)
- FAM241A (family with sequence similarity 241 member A)
- NR4A1 (nuclear receptor subfamily 4 group A member 1)
- HES1 (hes family bHLH transcription factor 1)
- DDT (D-dopachrome tautomerase)
- RHOB (ras homolog family member B)
- NKX3-1 (NK3 homeobox 1)
- DLC1 (DLC1 Rho GTPase activating protein)
- CTH (cystathionine gamma-lyase)
- VEGFA (vascular endothelial growth factor A)
